Unclassified antimicrobial peptides (AMP-U)
Drosophila melanogaster, FlyBase gene groups

Identifier: FBgg0001102
Parent terms: subgroup of Antimicrobial peptides (AMP)

Members (9):
Anp, Def, DptA, DptB, Dro, IM18, Listericin, Mtk, Mtkl
